Organism: Danio rerio
Source: FishEnrichr library GO Biological Process 2018
Set type: genes annotated to a Gene Ontology biological process

Genes (51):
- aldh1l1 (aldehyde dehydrogenase 1 family, member L1)
- apln (apelin)
- aplnra (apelin receptor a)
- bbs1 (Bardet-Biedl syndrome 1)
- bbs10 (Bardet-Biedl syndrome 10)
- bbs12 (Bardet-Biedl syndrome 12)
- bbs2 (Bardet-Biedl syndrome 2)
- bcl2l10 (BCL2 like 10)
- bcl2l16 (BCL2 like 16)
- bmp2b (bone morphogenetic protein 2b)
- cdh1 (cadherin 1, type 1, E-cadherin (epithelial))
- cfl1 (cofilin 1)
- csk (C-terminal Src kinase)
- cxcl12a (C-X-C motif chemokine ligand 12a)
- cxcl12b (C-X-C motif chemokine ligand 12b)
- desi2 (desumoylating isopeptidase 2)
- eomesa (eomesodermin homolog a)
- esrra (estrogen related receptor alpha)
- foxh1 (forkhead box H1)
- git2a (GIT ArfGAP 2a)
- gna12a (G protein subunit alpha 12a)
- itgav (integrin subunit alpha V)
- lats1 (large tumor suppressor kinase 1)
- lats2 (large tumor suppressor kinase 2)
- marcksb (myristoylated alanine-rich protein kinase C substrate b)
- mespaa (mesoderm posterior aa)
- mylipa (myosin regulatory light chain interacting protein a)
- mylipb (myosin regulatory light chain interacting protein b)
- pfn1 (profilin 1)
- porcn (porcupine O-acyltransferase)
- prmt1 (protein arginine methyltransferase 1)
- ptenb (phosphatase and tensin homolog B)
- ptger4a (prostaglandin E receptor 4 (subtype EP4) a)
- ptpn11a (protein tyrosine phosphatase non-receptor type 11a)
- ptpra (protein tyrosine phosphatase receptor type A)
- rab5c (RAB5C, member RAS oncogene family)
- rack1 (receptor for activated C kinase 1)
- ror2 (receptor tyrosine kinase-like orphan receptor 2)
- ryk (receptor like tyrosine kinase)
- scrib (scribble planar cell polarity protein)
- snai1a (snail family zinc finger 1a)
- snai1b (snail family zinc finger 1b)
- swap70b (switching B cell complex subunit SWAP70b)
- tbx16 (T-box transcription factor 16)
- tbx2b (T-box transcription factor 2b)
- tdp2b (tyrosyl-DNA phosphodiesterase 2b)
- tmem237a (transmembrane protein 237a)
- tmem237b (transmembrane protein 237b)
- trim32 (tripartite motif containing 32)
- wnt8a (wingless-type MMTV integration site family, member 8a)
- xpnpep3 (X-prolyl aminopeptidase 3, mitochondrial)

Gene set: gastrulation (GO:0007369)
